Organism: Homo sapiens
Source: DIANA-TarBase v9

Targets supported by HITS-CLIP (164):
SFSWAP, ATP5PO, WASHC4, GNB4, STX12, ZC3H12C, SKP1, PODXL, POLDIP3, PPP6R3, HTRA1, EIF1B, MECOM, SORL1, SEMA6D, CCDC47, ABCD3, CLASP2, MPHOSPH8, WDR48, CKAP5, NEK7, KDM5A, NAV1, SORT1,
PLPP1, METAP2, NR3C1, PTPRK, PSPC1, MYCBP2, REPS2, FBXL5, HACE1, ADGRB3, AKR1C2, NAA60, SMC2, RTCA, PNISR, ENSG00000272772, SYNE2, DDX39B, PLS3, EIF2AK4, AKR1C1, TET2, FIGN, JAZF1, SUPV3L1,
B3GAT2, COX11, FBXL4, ERBIN, ACVR1C, ATP6V1G2-DDX39B, NIFK, POLR2B, EFCAB14, TOP2A, PCM1, USP4, GJA1, GSPT1, ENSG00000289517, UHMK1, ENSG00000285542, FAT4, SYT16, TMEM231, VPS50, NSA2, UGGT1, DIP2B, XPOT,
HYCC2, DICER1, NFIX, SLC6A11, EPS15L1, ECPAS, WNK1, LGALS3, HSP90B1, TAGLN, TAGLN3, MORC3, KANSL2, RCN2, CPEB3, B3GALT1, MYO5A, C4orf33, ENSG00000291315, MET, PALS2, OXSM, ZFAND6, SPTBN1, MID1IP1,
PDCD2L, DENND4A, ACAP2, AC025283.2, CSMD3, HADHB, SETD2, CYLD, ARF6, STXBP3, NCEH1, XIAP, PRKCE, RUNX1T1, PARP8, THUMPD1, DRC4, FOCAD, TLN2, HERC3, AGO4, MARCHF6, FKBP1A, OGT, SEC24B,
COG4, PRRC2C, TOP2B, PRP4K, UBR3, ENSG00000256500, TUB, CSMD1, NCOA2, ATP6V1E1, PDZD11, NCAM1, RAB21, SPOPL, MAP1B, XKR4, HCN1, CALU, XPO1, DNAJC3, ADGRL2, CALD1, SLC8A1, ASAP2, NRXN1,
PCDHGC5, ANK2, RCOR1, USP42, PEX12, HSPD1, FANCI, USP47, ZZZ3, RABGAP1L, SESN3, UVRAG, CREG2, UBL5

Targets supported by HITS-CLIP, PAR-CLIP (1):
ABHD13

Targets supported by Luciferase Reporter Assay (1):
- CDH1 (cadherin 1)

Targets supported by PAR-CLIP (14):
DCAF7, SNX12, TAL1, LRIG3, RBM27, AKAP11, RGS9BP, HOOK3, DLX1, STON1-GTF2A1L, PDS5A, TRIM56, RPL3, AMDHD1

microRNA: hsa-miR-382-3p
